GO term: positive regulation of otic vesicle morphogenesis
Species: Bos taurus
Database: Gene Ontology annotations
Description: Any process that activates or increases the frequency, rate or extent of otic vesicle morphogenesis.
Identifier: GO:1904120
Synonyms: up regulation of otic vesicle morphogenesis; up-regulation of otic vesicle morphogenesis; upregulation of otic vesicle morphogenesis
Parent terms: is a positive regulation of animal organ morphogenesis; is a regulation of otic vesicle morphogenesis; is a positive regulation of morphogenesis of an epithelium
Regulates: positively regulates otic vesicle morphogenesis
Aspect: biological process
Evidence codes: IEA electronic annotation

Genes annotated directly (1):
- STOX1 (storkhead box 1): involved in, IEA
